Gene list: Naive vs S. aureus
Species: Homo sapiens
Database: Enrichr library Enrichr Users Contributed Lists 2020
Set type: gene lists contributed by users
Resource: https://maayanlab.cloud/Enrichr

Genes (290):
MKI67, COL8A1, TAGLN2, MFAP4, COL9A3, TRIP13, TNFSF14, MCUB, ACAN, SERPINA12, CCNB1, TMEM229B, SDF2L1, GULP1, RGS16, PSMB10, ELF3, PRSS22, TIMM50, NFKBIZ, ENDOU, KIF21A, ATP2B4, ELN, KIF20A,
TMEM164, SELP, CTSS, TGFB3, BIRC5, TMEM35A, LCE3E, LRRC59, GJA1, SPRR1B, NBEAL1, AK2, CCT5, CRELD2, GHR, LDHA, KRT84, WIF1, KLK9, CYC1, TREM1, FXYD6P3, CD68, MANF, CCR5,
TNFRSF1B, PRC1, KRT6C, WDFY4, CXADR, SPRR2F, ANKK1, LGALS7B, LOXL4, RRM2, MYO1G, PRSS27, STARD13, RBP2, FAM171B, ADAM8, NPR2, CCR2, TIMP1, CNMD, UBE2C, IGSF3, GLRX, GK5, FZD4,
ABCA5, TTC28, SLC6A4, TNFAIP2, UNG, MPEG1, FAM162A, PPA1, C1QB, EPAS1, GZMB, EHF, LCP1, ZBP1, SLPI, KLK11, IRF8, SMOX, CCNE1, SPRR2A, KIRREL3, CLEC7A, GLIPR2, PGAM1, PFN1,
DKK3, CXCL1, ZBTB20, IMPDH2, TRPV4, ABI3BP, COL16A1, MYOC, ARHGDIB, LCE3A, CILP2, SETSIP, PLBD1, FABP5, PER1, SPARCL1, CCL7, SFN, PDGFRL, PI16, CCDC80, CLEC4E, PLEKHB1, ECM2, WDR62,
CCDC141, SPRR2E, ACTB, BTC, PGK1, S100A8, COL9A1, COLEC12, ACOD1, KCNE4, OMD, SGCE, TOMM40, KRT77, F3, MCM5, SYNGR2, PHGDH, SMPDL3B, CORO1A, NFKBID, CXCR6, GRPEL2, SLC25A5, SLC5A8,
CENPA, ANGPTL2, KRT6A, RASD1, CYTH4, CHIT1, BCL3, UOX, TYRO3, KRT15, LCE3B, CDHR1, KLK13, PSME2, RAN, CCL20, MALL, KRT6B, WDR36, KRT14, CD82, CEACAM19, FXYD6, DOK2, ICOS,
TIMP3, EIF4A1, SFXN1, KLK14, CIART, NPM1, DOK1, CSF3R, CNFN, CD53, IFITM2, NME1, CORIN, IL1B, FSTL4, SLAMF8, TMEM176B, SPRR2D, TMEM125, CXCR2, CCNB2, CCL2, CDC20, KRT16, NKPD1,
AADAC, IGF1, KPNA2, SET, RPS6KA4, WNT10A, CEP55, SOST, SDC2, LCN2, SPC25, GNG4, SLC4A8, TMEM100, GJB2, ABLIM3, IRF1, SOCS3, CXCL2, PGAM4, SHROOM4, PLEKHG2, GZMH, NKD2, CCR4,
GPR35, PTPN21, HMGB2, CEP85, SLC7A11, PKM, FABP5P3, SLC6A2, CD40, LCE3C, SERPINA9, EIF6, ZC3H12C, CHAD, IFITM3, C1QTNF3, DPT, SULT2B1, GAPDH, CFL1, NOD2, MELTF, RAC2, FMOD, LCE3D,
SAMSN1, FETUB, ATP1B3, AADACL3, COXFA4, PRX, CERS5, SLC5A1, SPRR2G, MICU1, S100A9, KCNJ16, TSPAN6, ZC3H12A, FCGBP, PKD1, CCL8, CCNA2, TSC22D3, MRPL45, SELL, PAQR7, RAB11FIP4, ATP12A, WDR44,
ADAM12, SBNO2, PNKD, CXCL3, MRC1, UTRN, CALR, PIK3R1, GSDMC, SPRR2B, IL17F, ACSBG1, LGALS7, GPC6, XDH
